Organism: Homo sapiens
Source: Enrichr library DSigDB
Set type: genes related to a drug: targets, kinase assay hits, perturbation signatures and literature links
Resource: http://tanlab.ucdenver.edu/DSigDB/DSigDBv1.0/

Genes (17):
REN, CYP2D6, AVP, UGT2B7, CYP1A2, AGT, ADRB2, CYP2C19, CYP3A4, HPSE, NPPA, CYP2C9, ADRB1, PRL, MAPK3, MAPK1, UGT1A1

Gene set: labetalol CTD 00006196
